GO term: pyrimidine nucleobase transport
Species: Bos taurus
Database: Gene Ontology annotations
Description: The directed movement of pyrimidine nucleobases, one of the two classes of nitrogen-containing ring compounds found in DNA and RNA, into, out of or within a cell, or between cells, by means of some agent such as a transporter or pore.
Identifier: GO:0015855
Synonyms: pyrimidine base transmembrane transport; pyrimidine base transport
Parent terms: is a nucleobase transport
Child terms with annotated genes: uracil transport (3); thymine transport (2); pyrimidine nucleobase transmembrane transport (3)
Aspect: biological process
Evidence codes: IEA electronic annotation

Genes annotated directly (2):
- SLC28A3 (solute carrier family 28 member 3): involved in, IEA
- SLC28A2 (solute carrier family 28 member 2): involved in, IEA

Further genes annotated to more specific terms (3):
SLC29A1, SLC29A2, SLC29A3
